retinitis pigmentosa 23
Homo sapiens, Alliance of Genome Resources disease annotations

A retinitis pigmentosa that has material basis in mutation in the OFD1 gene on chromosome Xp22.

Identifier: DOID:0110412
Synonyms: RP23
Parent terms: is a X-linked recessive disease; is a retinitis pigmentosa
Evidence codes: IAGP association of genotype and phenotype

Associated genes (1):
- OFD1 (OFD1 centriole and centriolar satellite protein): implicated, IAGP
